p53 signaling pathway
Homo sapiens, Rat Genome Database Pathway Ontology annotations

p53 transcription factor is a tumor suppressor frequently mutated in cancer. p53 is at the hub of many signaling and regulatory pathways. In response to various stresses, it promotes apoptosis, cell cycle arrest and other defense pathways via transcription dependent as well as independent routes. A key regulator of p53 is Mdm2. Mdm2 is a transcriptional target of p53 thus providing a negative feedback loop.

Identifier: PW:0000718
Parent terms: is a stress response pathway; is a p53-dependent G1/S DNA damage checkpoint pathway; is a transcription factor mediated signaling pathway; is a transcription pathway via transcription factor mediated signaling
Child terms with annotated genes: altered p53 signaling pathway (13)
Evidence codes: EXP inferred from experiment; IEA electronic annotation; TAS traceable author statement

Genes annotated directly (31):
- ABL1 (ABL proto-oncogene 1, non-receptor tyrosine kinase): EXP from PID; TAS PMID:20679336
- ATM (ATM serine/threonine kinase): EXP from PID; TAS PMID:16601750; TAS PMID:19450511; 1 more
- BRCA1 (BRCA1 DNA repair associated): TAS PMID:20679336
- CHEK1 (checkpoint kinase 1): EXP from PID; TAS PMID:16601750; TAS PMID:19450511; 1 more
- CHEK2 (checkpoint kinase 2): EXP from PID; TAS PMID:16601750; TAS PMID:19450511; 1 more
- COP1 (COP1 E3 ubiquitin ligase): EXP from PID; TAS PMID:19450511; IEA from KEGG
- CREBBP (CREB binding lysine acetyltransferase): EXP from PID; TAS PMID:19450511; TAS PMID:20679336
- HDAC1 (histone deacetylase 1): TAS PMID:19450511
- KAT2A (lysine acetyltransferase 2A): TAS PMID:20679336
- KAT2B (lysine acetyltransferase 2B): EXP from PID; TAS PMID:20679336
- KAT5 (lysine acetyltransferase 5): EXP from PID; TAS PMID:19450511; TAS PMID:20679336
- KAT8 (lysine acetyltransferase 8): EXP from PID; TAS PMID:19450511
- MDM2 (MDM2 proto-oncogene): EXP from PID; TAS PMID:16601750; TAS PMID:19450511; 1 more
- MDM4 (MDM4 regulator of p53): EXP from PID; TAS PMID:16601750; TAS PMID:19450511; 1 more
- MUC1 (mucin 1, cell surface associated): TAS PMID:20679336
- PIN1 (peptidylprolyl cis/trans isomerase, NIMA-interacting 1): EXP from PID; TAS PMID:20679336
- POU4F1 (POU class 4 homeobox 1): TAS PMID:20679336
- POU4F2 (POU class 4 homeobox 2): TAS PMID:20679336
- PPP1R13B (protein phosphatase 1 regulatory subunit 13B): TAS PMID:20679336
- PPP1R13L (protein phosphatase 1 regulatory subunit 13 like): EXP from PID; TAS PMID:20679336
- RCHY1 (ring finger and CHY zinc finger domain containing 1): EXP from PID; TAS PMID:19450511; IEA from KEGG
- SETD7 (SET domain containing 7, histone lysine methyltransferase): EXP from PID; TAS PMID:19450511
- SIRT1 (sirtuin 1): TAS PMID:19450511
- SMYD2 (SET and MYND domain containing 2): EXP from PID; TAS PMID:19450511
- TP53 (tumor protein p53): EXP from PID; TAS PMID:16601750; TAS PMID:19450511; 1 more
- TP53BP2 (tumor protein p53 binding protein 2): TAS PMID:20679336
- USP7 (ubiquitin specific peptidase 7): EXP from PID; TAS PMID:19450511
- YBX1 (Y-box binding protein 1): TAS PMID:20679336
- ZNF385A (zinc finger protein 385A): TAS PMID:20679336
- ZNF420 (zinc finger protein 420): TAS PMID:20679336
- ZNHIT1 (zinc finger HIT-type containing 1): TAS PMID:20679336

Genes annotated directly: EXP from PID; IEA from KEGG (5):
ATR, CCNG1, TP53AIP1, CDK2, PPM1D

Genes annotated directly: EXP from PID (35):
- CSNK1G3 (casein kinase 1 gamma 3)
- UBE2D1 (ubiquitin conjugating enzyme E2 D1)
- RPL5 (ribosomal protein L5)
- AKT1 (AKT serine/threonine kinase 1)
- FBXO11 (F-box protein 11)
- TTC5 (tetratricopeptide repeat domain 5)
- CSNK1D (casein kinase 1 delta)
- RASSF1 (Ras association domain family member 1)
- PRMT5 (protein arginine methyltransferase 5)
- SKP2 (S-phase kinase associated protein 2)
- CSE1L (chromosome segregation 1 like)
- DYRK2 (dual specificity tyrosine phosphorylation regulated kinase 2)
- CCNA2 (cyclin A2)
- GSK3B (glycogen synthase kinase 3 beta)
- E4F1 (E4F transcription factor 1)
- KMT5A (lysine methyltransferase 5A)
- HIPK2 (homeodomain interacting protein kinase 2)
- PRKCD (protein kinase C delta)
- EP300 (EP300 lysine acetyltransferase)
- HUWE1 (HECT, UBA and WWE domain containing E3 ubiquitin protein ligase 1)
- CSNK1G1 (casein kinase 1 gamma 1)
- RPL11 (ribosomal protein L11)
- PPP2CA (protein phosphatase 2 catalytic subunit alpha)
- MAPK14 (mitogen-activated protein kinase 14)
- MAPK9 (mitogen-activated protein kinase 9)
- CSNK1A1 (casein kinase 1 alpha 1)
- TRIM28 (tripartite motif containing 28)
- CSNK1G2 (casein kinase 1 gamma 2)
- CSNK1E (casein kinase 1 epsilon)
- NEDD8 (NEDD8 ubiquitin like modifier)
- RPL23 (ribosomal protein L23)
- PTPA (protein phosphatase 2 phosphatase activator)
- MAPK8 (mitogen-activated protein kinase 8)
- YY1 (YY1 transcription factor)
- DAXX (death domain associated protein)

Genes annotated directly: IEA from KEGG (54):
IGFBP3, PERP, CCND2, GADD45A, PTEN, SHISA5, CDK4, TP53I3, TSC2, CCND3, CCNB1, GADD45G, APAF1, RPRM, THBS1, TP73, SIAH1, CDK1, SESN3, EI24, DDB2, CASP9, RRM2B, GADD45B, IGF1,
FAS, PMAIP1, ZMAT3, BID, TNFRSF10B, SERPINE1, CYCS, CD82, CCNE2, CDKN2A, BAX, SERPINB5, CCNB2, SESN2, SESN1, CCNG2, CDK6, GTSE1, CCNB3, RRM2, CASP3, ADGRB1, CCND1, BBC3, CDKN1A,
STEAP3, SFN, CASP8, CCNE1

Further genes annotated to more specific terms (8):
ETS1, MRE11, NFYA, NFYB, NFYC, SREBF2, TP63, VDR
